trazodone CTD 00006916
Homo sapiens, Enrichr library DSigDB

Set type: genes related to a drug: targets, kinase assay hits, perturbation signatures and literature links
Resource: http://tanlab.ucdenver.edu/DSigDB/DSigDBv1.0/

Genes (11):
- CYP3A4 (cytochrome P450 family 3 subfamily A member 4)
- CYP3A5 (cytochrome P450 family 3 subfamily A member 5)
- DRD1 (dopamine receptor D1)
- HSD17B10 (hydroxysteroid 17-beta dehydrogenase 10)
- HTR1A (5-hydroxytryptamine receptor 1A)
- HTR2A (5-hydroxytryptamine receptor 2A)
- HTR2B (5-hydroxytryptamine receptor 2B)
- HTR2C (5-hydroxytryptamine receptor 2C)
- KAT2A (lysine acetyltransferase 2A)
- KCNH2 (potassium voltage-gated channel subfamily H member 2)
- SLC22A2 (solute carrier family 22 member 2)
